Organism: Homo sapiens
Source: miEAA, NPInter mature

microRNAs (2):
hsa-miR-455-3p, hsa-miR-652-3p

microRNA set: MT-ND4
